# intracellular signal transduction

Organism: Candida parapsilosis CDC317
Source: Gene Ontology annotations
Aspect: biological process
Evidence codes: IEA electronic annotation

The process in which a signal is passed on to downstream components within the cell, which become activated themselves to further propagate the signal and finally trigger a change in the function or state of the cell.

Genes annotated directly: acts upstream of or within, IEA (13):
- CDC24 (Rho family guanine nucleotide exchange factor)
- CDC5 (polo kinase)
- CPAR2_102450 (phosphatase regulator)
- CPAR2_205920 (uncharacterized protein)
- CYR1 (adenylate cyclase)
- ECM33 (Ecm33p)
- IML1 (Iml1p)
- PLC1 (phosphatidylinositol phospholipase C)
- PLD1 (phospholipase D)
- RIM15 (protein kinase)
- ROM2 (Rho family guanine nucleotide exchange factor)
- SCH9 (serine/threonine protein kinase)
- SST2 (GTPase-activating protein)

Further genes annotated to more specific terms (93):
- DCK1 (guanine nucleotide exchange factor DCK1)
- SNF1 (AMP-activated serine/threonine-protein kinase catalytic subunit)
- RCN1 (Rcn1p)
- GLE2 (RNA export factor)
- CSM3 (Csm3p)
- YPD1 (Ypd1p)
- CPAR2_201980 (uncharacterized protein)
- RHO3 (Rho family GTPase)
- MEC1 (protein kinase)
- CPAR2_500780 (uncharacterized protein)
- CPAR2_212280 (polyubiquitin-binding protein)
- SRR1 (Srr1p)
- CPAR2_205010 (TOR complex subunit)
- CPAR2_301850 (uncharacterized protein)
- UBC4 (E2 ubiquitin-conjugating protein)
- CPAR2_802540 (ribosome dissociation factor)
- KAR2 (Hsp70 family ATPase)
- STE3 (Ste3p)
- CAS4 (Cas4p)
- FLC2 (flavin adenine dinucleotide transporter)
- RAD50 (MRX complex DNA-binding subunit)
- SKI2 (SKI complex RNA helicase subunit)
- TOR1 (phosphatidylinositol kinase-related protein kinase)
- NIK1 (Nik1p)
- MOB2 (Mob2p)
- CDC6 (AAA family ATPase)
- CDC42 (Rho family GTPase)
- SSK2 (mitogen-activated protein kinase kinase kinase)
- SOG2 (Sog2p)
- GCN1 (Gcn1p)
- CPAR2_603430 (ubiquitin-protein ligase)
- CPAR2_703550 (ribosome dissociation factor GTPase)
- RAC1 (Rho family GTPase)
- ORC1 (origin recognition complex subunit 1)
- CBK1 (serine/threonine protein kinase)
- HAC1 (transcription factor)
- TSC11 (TORC2 complex subunit)
- CPAR2_603660 (uncharacterized protein)
- CPAR2_702230 (Ran guanyl-nucleotide exchange factor)
- MAD2 (spindle checkpoint protein)
- RAS1 (Ras family GTPase)
- IRA2 (Ras GTPase activating protein)
- DBF2 (serine/threonine-protein kinase)
- CPAR2_700300 (uncharacterized protein)
- CPAR2_204480 (uncharacterized protein)
- CDH1 (Cdh1p)
- BUB1 (protein kinase)
- SSK1 (mitogen-activated protein kinase kinase kinase)
- TEL1 (DNA-binding protein kinase)
- CDC14 (phosphoprotein phosphatase)
- TCO89 (Tco89p)
- GCN2 (serine/threonine-protein kinase)
- HOG1 (mitogen-activated protein kinase)
- TEM1 (Ras family GTPase)
- RHO2 (Rho family GTPase)
- CDC15 (serine/threonine protein kinase)
- BUD5 (Ras family guanine nucleotide exchange factor)
- IRE1 (bifunctional endoribonuclease/protein kinase)
- CSC25 (Ras family guanine nucleotide exchange factor)
- CMP1 (calcineurin catalytic subunit A)
- CDC28 (cyclin-dependent serine/threonine-protein kinase)
- SKN7 (kinase-regulated stress-responsive transcription factor)
- CDC45 (DNA replication initiation factor)
- CPAR2_405340 (uncharacterized protein)
- HTA2 (histone H2A)
- CPAR2_301780 (putative protein kinase)
- BEM2 (Bem2p)
- CHK1 (Chk1p)
- GIN4 (protein kinase)
- CPAR2_808940 (GTPase-activating protein)
- MRE11 (MRX complex nuclease subunit)
- CPAR2_602210 (uncharacterized protein)
- KOG1 (ubiquitin-binding TORC1 subunit)
- CPAR2_407680 (protein kinase activating protein)
- CPAR2_700290 (uncharacterized protein)
- RAD53 (serine/threonine/tyrosine protein kinase)
- LTE1 (mitotic regulator)
- CPAR2_405490 (ATP-binding response regulator)
- CPAR2_204400 (guanine nucleotide exchange factor)
- SLN1 (Sln1p)
- CPAR2_500770 (uncharacterized protein)
- CPAR2_110050 (ERMES complex Ca(2+)-binding regulatory GTPase)
- CRL1 (Rho family GTPase)
- RFC2 (replication factor C subunit 2)
- BMH1 (14-3-3 family protein)
- GDI1 (Gdi1p)
- CPAR2_206470 (uncharacterized protein)
- ASC1 (40S ribosomal protein RACK1)
- CDC48 (AAA family ATPase)
- CDC7 (serine/threonine protein kinase)
- CPAR2_106790 (uncharacterized protein)
- IPL1 (aurora kinase)
- DDC1 (Ddc1p)

Identifier: GO:0035556
Parent terms: is a signal transduction
Child terms with annotated genes: cell cycle checkpoint signaling (27); phosphorelay signal transduction system (9); ER-nucleus signaling pathway (9); endoplasmic reticulum unfolded protein response (6); stress-activated protein kinase signaling cascade (2); TOR signaling (7); signal transduction in response to DNA damage (14); RAM/MOR signaling (4); intracellular signaling cassette (36)
